Organism: Xenopus tropicalis
Source: Alliance of Genome Resources disease annotations
Evidence codes: IEA electronic annotation

Associated genes (1):
- crb2 (crumbs 2, cell polarity complex component): implicated via orthology, IEA based on CRB2 (Hsa)

Disease: ventriculomegaly - cystic kidney disease
A syndrome characterized by onset in utero of dilated cerebral ventricles and microscopic renal tubular cysts that has material basis in homozygous or compound heterozygous mutation in the CRB2 gene on chromosome 9q33.3.
Identifier: DOID:0111625
Synonyms: congenital nephrosis-cerebral ventriculomegaly syndrome; cystic kidney disease with ventriculomegaly; VMCKD
Parent terms: is a autosomal recessive disease; is a hydrocephalus; is a syndrome; is a cystic kidney disease; is a Ventriculomegaly
